# RUNX1 Regulates Transcription Of Genes Involved In Differentiation Of HSCs R-HSA-8939236

Organism: Homo sapiens
Source: Enrichr library Reactome 2022
Set type: genes taking part in a curated pathway
Resource: https://reactome.org/download-data

Genes (98):
ABL1, CBFB, CCNH, CDK7, GATA1, GATA2, GATA3, H2AB1, H2AC14, H2AC19, H2AC20, H2AC4, H2AC6, H2AC7, H2AJ, H2AX, H2AZ1, H2AZ2, H2BC1, H2BC11, H2BC12, H2BC12L, H2BC13, H2BC14, H2BC15,
H2BC17, H2BC21, H2BC26, H2BC3, H2BC4, H2BC5, H2BC9, H3-3B, H3C13, H3C7, H4C15, ITCH, KMT2A, LDB2, LMO1, LMO2, MNAT1, MYB, PSMA1, PSMA2, PSMA3, PSMA4, PSMA5, PSMA6, PSMA7,
PSMA8, PSMB1, PSMB10, PSMB11, PSMB2, PSMB3, PSMB4, PSMB5, PSMB6, PSMB7, PSMB8, PSMB9, PSMC1, PSMC2, PSMC3, PSMC4, PSMC5, PSMC6, PSMD10, PSMD11, PSMD12, PSMD13, PSMD14, PSMD2, PSMD3,
PSMD4, PSMD5, PSMD6, PSMD7, PSMD8, PSMD9, PSME1, PSME2, PSME3, PSME4, PSMF1, RPS27A, RUNX1, SEM1, SPI1, TAL1, TCF12, TCF7L1, TP73, UBA52, UBB, UBC, YAP1
